SKGII
Homo sapiens, Harmonizome dataset DepMap CRISPR Gene Dependency

Cervical Squamous Cell Carcinoma cell line (Cancer Dependency Map)

Link: https://depmap.org/portal/cell_line/ACH-001652
Set type: cell line
Association: gene-cell line associations by sensitivity of cell line to gene knockdown
Measurement: relative cell proliferation

Genes (172):
COPS7A, OSTN, CASP1, UBE3A, ZER1, CASP5, CARD18, NFIC, TYR, PGR, B3GNT5, CLDN16, GORASP2, SCMH1, KDM4E, NAIF1, KLHDC4, ATG4C, PHACTR4, P2RY6, ASNSD1, SYT9, ARHGAP29, RPS6KB2, UGCG,
SURF4, ABCF3, OR4C12, ZDHHC23, CNIH2, IL25, OTOA, OR9K2, LRRC51, ANXA8, B3GNT6, GABRA5, LILRB3, KRT84, H4C3, TLR4, OR52A5, C20orf144, SEPHS1, TNXB, TBX10, SAA4, GSTA2, MRGPRD, SRPK1,
ARSG, THUMPD1, NOX4, DHCR7, SLC35A5, DDI1, TCF12, DNAJB13, DGKB, CYP4F22, NGF, LAMA3, TEAD4, FOLR1, LRG1, TMCO6, MX1, TNFSF14, MPZ, DHX35, PSD2, CRABP2, SYT12, TRIP13, MTFR1,
PAK1, OR13C2, ARHGEF17, MUS81, HNRNPUL1, STAP1, SLC25A20, ATP1B2, CCDC159, IHO1, CENPQ, VCPIP1, ZNF20, ANAPC13, SEC31A, POTEH, PLP1, MCOLN3, B4GALT2, GBP6, AQP5, MMP13, FGF3, LRRC32, CABLES1,
IVD, ABCC5, TEAD1, MEPE, HDHD5, PSMB8, VCAN, CNNM4, GPATCH3, MAGEF1, ELOVL3, COMMD9, CLDN1, OR4A5, SETD1B, CWH43, ALMS1, KRTAP5-9, CELSR1, FAM167B, NAALAD2, CYB5R1, FMO1, PIWIL4, EXOC4,
COMMD7, ERBB3, OR4K14, HYCC1, LRFN4, RPS6KA1, VIT, EVPL, BRAP, LRRC59, HPS5, CACYBP, OR7C2, MYO3B, GTSE1, CYP21A2, EPS8L3, RHO, ASIC1, C22orf42, TMEM200B, SEMA6B, SAMHD1, MATN1, CDC50A,
OR6C74, CSAD, SMPDL3B, WIZ, WNT2B, CNOT11, KBTBD3, FGF9, ZNF644, RRAGC, TMED9, PTDSS1, KRT15, RETREG3, TAB3, OR8I2, FIS1, NADSYN1, VSTM5, DOP1A, OR4D9, RNF121
